Organism: Drosophila melanogaster
Source: Alliance of Genome Resources disease annotations
Evidence codes: IEA electronic annotation

Associated genes (1):
- Nop10 (Nop10 ribonucleoprotein): implicated via orthology, IEA based on NOP10 (Hsa)

Disease: autosomal recessive dyskeratosis congenita 1
A dyskeratosis congenita that has material basis in an autosomal recessive mutation of the NOLA3 gene on chromosome 15q14.
Identifier: DOID:0070015
Synonyms: DKCB1
Parent terms: is a Autosomal Recessive Dyskeratosis Congenita
